# heart trabecula morphogenesis

Organism: Danio rerio
Source: Gene Ontology annotations
Aspect: biological process
Evidence codes: IGI genetic interaction

The process of shaping a trabecula in the heart. A trabecula is a small, often microscopic, tissue element in the form of a small beam, strut or rod, which generally has a mechanical function. Trabecula are usually but not necessarily, composed of dense collagenous tissue.

Genes annotated directly (2):
- kdm6bb (lysine demethylase 6B b): acts upstream of or within, IGI with ZFIN:ZDB-GENO-180712-1 PMID:28372944
- kdm6ba (lysine demethylase 6Ba): acts upstream of or within, IGI with ZFIN:ZDB-GENO-180712-1 PMID:28372944

Further genes annotated to more specific terms (3):
- mstnb (myostatin b)
- adgrg6 (adhesion G protein-coupled receptor G6)
- npnta (nephronectin a)

Identifier: GO:0061384
Parent terms: is a trabecula morphogenesis
Child terms with annotated genes: ventricular trabecula myocardium morphogenesis (1); heart trabecula formation (2)
